# CIZ1 (CDKN1A interacting zinc finger protein 1)

Organism: Homo sapiens
Source: TransmiR v3, ChIP-seq

Level 2: binding at a promoter supported by high-throughput data (1):
hsa-mir-4485
